Organism: Sus scrofa
Source: Gene Ontology annotations
Aspect: molecular function
Evidence codes: IBA biological aspect of ancestor; IEA electronic annotation

Genes annotated directly (1):
- A0A287A084: enables, IBA; IEA

Genes annotated directly: enables, IBA (15):
A0A286ZQU8, A0A287B0I9, SLA-DQB1, I3LI31, F1S6S7, I3LSR8, P15980, I3LDG6, B2M, HLA-DOB, F1S6X6, P15981, A0A8W4FKN7, K7GLN3, P15983

Genes annotated directly: enables, IEA (5):
- DHCR24 (24-dehydrocholesterol reductase)
- TAP1 (transporter 1, ATP binding cassette subfamily B member)
- MAML1 (mastermind like transcriptional coactivator 1)
- TAP2 (transporter 2, ATP binding cassette subfamily B member)
- TAPBP (TAP binding protein)

GO term: peptide antigen binding
Binding to an antigen peptide.
Identifier: GO:0042605
Parent terms: is a antigen binding; is a peptide binding
